microRNA set: STT3A
Species: Homo sapiens
Database: miEAA, miRTarBase mature

microRNAs (8):
hsa-miR-382-5p hsa-miR-10a-5p hsa-miR-328-3p hsa-miR-10b-5p hsa-miR-484 hsa-miR-539-5p hsa-miR-3679-3p hsa-miR-124-3p
